# sodium ion transmembrane transport (GO:0035725)

Organism: Mus musculus
Source: miEAA, GO Annotations indirect mature

microRNAs (170):
mmu-let-7b-5p, mmu-miR-105, mmu-miR-10a-5p, mmu-miR-10b-5p, mmu-miR-1187, mmu-miR-1192, mmu-miR-1195, mmu-miR-1197-3p, mmu-miR-1198-5p, mmu-miR-1199-5p, mmu-miR-129-1-3p, mmu-miR-129-2-3p, mmu-miR-129-5p, mmu-miR-1306-5p, mmu-miR-136-5p, mmu-miR-141-3p, mmu-miR-149-5p, mmu-miR-150-5p, mmu-miR-153-3p, mmu-miR-155-5p, mmu-miR-15a-5p, mmu-miR-16-5p, mmu-miR-17-5p, mmu-miR-181a-5p, mmu-miR-1843a-3p,
mmu-miR-188-5p, mmu-miR-1894-3p, mmu-miR-1896, mmu-miR-1897-5p, mmu-miR-190a-5p, mmu-miR-194-5p, mmu-miR-1942, mmu-miR-1946a, mmu-miR-1971, mmu-miR-1981-5p, mmu-miR-1983, mmu-miR-199a-5p, mmu-miR-19b-3p, mmu-miR-1b-3p, mmu-miR-200a-3p, mmu-miR-20a-5p, mmu-miR-2136, mmu-miR-216a-5p, mmu-miR-218-5p, mmu-miR-223-3p, mmu-miR-24-3p, mmu-miR-26a-5p, mmu-miR-291a-3p, mmu-miR-294-3p, mmu-miR-295-3p,
mmu-miR-297a-5p, mmu-miR-297b-3p, mmu-miR-297b-5p, mmu-miR-297c-5p, mmu-miR-298-5p, mmu-miR-301b-3p, mmu-miR-302a-3p, mmu-miR-302b-3p, mmu-miR-302d-3p, mmu-miR-3064-5p, mmu-miR-3065-5p, mmu-miR-3071-5p, mmu-miR-3078-5p, mmu-miR-3082-5p, mmu-miR-3083-5p, mmu-miR-3085-3p, mmu-miR-3087-3p, mmu-miR-3089-5p, mmu-miR-3094-5p, mmu-miR-3097-5p, mmu-miR-30e-5p, mmu-miR-3110-5p, mmu-miR-324-3p, mmu-miR-329-3p, mmu-miR-339-5p,
mmu-miR-340-5p, mmu-miR-343, mmu-miR-344-3p, mmu-miR-344c-3p, mmu-miR-344d-3p, mmu-miR-344e-3p, mmu-miR-3470b, mmu-miR-3473b, mmu-miR-3473c, mmu-miR-34b-5p, mmu-miR-362-3p, mmu-miR-362-5p, mmu-miR-363-5p, mmu-miR-410-3p, mmu-miR-412-3p, mmu-miR-425-5p, mmu-miR-431-5p, mmu-miR-451a, mmu-miR-466a-3p, mmu-miR-466a-5p, mmu-miR-466d-3p, mmu-miR-466d-5p, mmu-miR-466e-3p, mmu-miR-466e-5p, mmu-miR-466f-3p,
mmu-miR-466h-5p, mmu-miR-466i-3p, mmu-miR-466i-5p, mmu-miR-466j, mmu-miR-466k, mmu-miR-466l-5p, mmu-miR-466m-3p, mmu-miR-466m-5p, mmu-miR-466n-3p, mmu-miR-466n-5p, mmu-miR-466o-3p, mmu-miR-466p-5p, mmu-miR-466q, mmu-miR-467f, mmu-miR-467g, mmu-miR-471-3p, mmu-miR-490-3p, mmu-miR-490-5p, mmu-miR-495-3p, mmu-miR-5098, mmu-miR-5101, mmu-miR-5104, mmu-miR-511-3p, mmu-miR-5116, mmu-miR-5119,
mmu-miR-5124a, mmu-miR-5125, mmu-miR-5127, mmu-miR-5135, mmu-miR-541-5p, mmu-miR-543-3p, mmu-miR-544-5p, mmu-miR-546, mmu-miR-568, mmu-miR-592-5p, mmu-miR-664-3p, mmu-miR-665-3p, mmu-miR-669a-5p, mmu-miR-669c-3p, mmu-miR-669d-5p, mmu-miR-669e-5p, mmu-miR-669f-3p, mmu-miR-669f-5p, mmu-miR-669h-5p, mmu-miR-669l-5p, mmu-miR-669m-3p, mmu-miR-669m-5p, mmu-miR-669p-5p, mmu-miR-671-5p, mmu-miR-675-3p,
mmu-miR-692, mmu-miR-694, mmu-miR-703, mmu-miR-706, mmu-miR-709, mmu-miR-712-5p, mmu-miR-742-3p, mmu-miR-743a-3p, mmu-miR-743b-3p, mmu-miR-758-3p, mmu-miR-759, mmu-miR-764-5p, mmu-miR-7b-5p, mmu-miR-804, mmu-miR-8103, mmu-miR-875-3p, mmu-miR-876-5p, mmu-miR-883b-5p, mmu-miR-9-3p, mmu-miR-9-5p
